Transcription factor: Lef1 (lymphoid enhancer binding factor 1)
Species: Mus musculus
Database: TransmiR v3, ChIP-seq

Level 1: binding at a predicted promoter (10):
mmu-mir-6383 mmu-mir-23b mmu-mir-27b mmu-mir-6927 mmu-mir-12198 mmu-mir-101c mmu-mir-10a mmu-mir-146b mmu-mir-6236 mmu-mir-24-1
